Organism: Xenopus tropicalis
Source: Gene Ontology annotations
Aspect: cellular component
Evidence codes: IEA electronic annotation

Genes annotated directly (1):
- ncmap (non-compact myelin associated protein): located in, IEA

GO term: Schmidt-Lanterman incisure
Regions within compact myelin in which the cytoplasmic faces of the enveloping myelin sheath are not tightly juxtaposed, and include cytoplasm from the cell responsible for making the myelin. Schmidt-Lanterman incisures occur in the compact myelin internode, while lateral loops are analogous structures found in the paranodal region adjacent to the nodes of Ranvier.
Identifier: GO:0043220
Synonyms: Schmidt-Lanterman cleft
Parent terms: is a cellular anatomical structure; part of compact myelin
